Gene list: regulation of hepatocyte proliferation (GO:2000345)
Species: Danio rerio
Database: FishEnrichr library GO Biological Process GeneRIF Predicted zscore
Set type: genes predicted for the term from their co-expression with genes already linked to it

Genes (75):
acvrl1, agt, ak2, aldh1l1, apoa4b.1, apoba, cat, cdo1, cisha, cldn15lb, cnpy1, creb3l2, cxcl18b, cyp27b1, dio1, dio2, dlc, dusp6, eepd1, eif1axb, elovl2, entpd1, esr2a, esr2b, f10,
fgf19, fn1b, fosl2, foxa2, fzd2, gadd45ab, gamt, gpx4a, hamp, havcr1, hsd17b4, id3, ifi30a, igf1, igf2b, igfbp1a, igfbp2a, il4r.1, jdp2b, krt8, leg1.2, lyn, mafba, met, mpeg1.1,
msna, mthfd1b, myo1b, npc1, pgrmc1, ptbp1a, rbp4, rhoua, rpl22, rpl36, rps19, sdc2, shbg, slc16a7, slco1d1, socs3a, sod1, spi1b, spry4, swap70b, tfa, tfr2, tm4sf5, tmsb4x, tnfrsf1a
